# meiotic DNA integrity checkpoint signaling

Organism: Rattus norvegicus
Source: Gene Ontology annotations
Aspect: biological process
Evidence codes: IBA biological aspect of ancestor

A signal transduction process that controls cell cycle progression in response to changes in DNA structure by monitoring the integrity of the DNA during meiosis. The DNA integrity checkpoint begins with detection of DNA damage, defects in DNA structure or DNA replication, and ends with signal transduction.

Genes annotated directly (1):
- Hus1 (HUS1 checkpoint clamp component): involved in, IBA

Identifier: GO:0044778
Synonyms: meiotic DNA integrity checkpoint
Parent terms: is a DNA integrity checkpoint signaling; is a meiotic cell cycle checkpoint signaling
